# LTK (leukocyte receptor tyrosine kinase)

Organism: Homo sapiens
Source: KEA3, Cheng.PPI library
Content: binding partners compiled by Cheng and colleagues

Interacting proteins (6):
- GNLY (granulysin)
- PTPN1 (protein tyrosine phosphatase non-receptor type 1)
- PIK3R1 (phosphoinositide-3-kinase regulatory subunit 1)
- CBL (Cbl proto-oncogene)
- PIK3C2B (phosphatidylinositol-4-phosphate 3-kinase catalytic subunit type 2 beta)
- SHC1 (SHC adaptor protein 1)
